Organism: Homo sapiens
Source: Gene Ontology annotations
Aspect: biological process
Evidence codes: IBA biological aspect of ancestor; IDA direct assay; IEA electronic annotation; ISS sequence or structural similarity

Genes annotated directly (5):
- SLC6A12 (solute carrier family 6 member 12): involved in, IDA PMID:7589472; IDA PMID:7861179
- SLC36A2 (solute carrier family 36 member 2): involved in, IEA
- SLC36A1 (solute carrier family 36 member 1): involved in, IEA
- SLC32A1 (solute carrier family 32 member 1): involved in, ISS; IBA; IEA
- SLC6A8 (solute carrier family 6 member 8): involved in, IEA

Further genes annotated to more specific terms (8):
SLC7A14, BEST1, SLC6A6, PNOC, NHERF1, SLC6A13, SLC6A11, SLC6A1

GO term: gamma-aminobutyric acid transport
The directed movement of gamma-aminobutyric acid (GABA, 4-aminobutyrate), an amino acid which acts as a neurotransmitter in some organisms, into, out of or within a cell, or between cells, by means of some agent such as a transporter or pore.
Identifier: GO:0015812
Synonyms: 4-aminobutanoate transport; 4-aminobutyrate transport; GABA transport
Parent terms: is a amino acid transport; is a carboxylic acid transport; is a nitrogen compound transport
Child terms with annotated genes: gamma-aminobutyric acid secretion (2); gamma-aminobutyric acid reuptake (4); gamma-aminobutyric acid import (6)
